# mitotic intra-S DNA damage checkpoint signaling

Organism: Xenopus laevis
Source: Gene Ontology annotations
Aspect: biological process
Evidence codes: ISS sequence or structural similarity

A mitotic cell cycle checkpoint that slows DNA synthesis in response to DNA damage by the prevention of new origin firing and the stabilization of slow replication fork progression.

Genes annotated directly (1):
- tipin.L (timeless interacting protein L homeolog): acts upstream of or within, ISS

Identifier: GO:0031573
Synonyms: intra-S DNA damage checkpoint; mitotic intra-S DNA damage checkpoint; signal transduction involved in intra-S DNA damage checkpoint
Parent terms: is a mitotic DNA damage checkpoint signaling
